vasodilation
Homo sapiens, Harmonizome dataset GO Biological Process Annotations 2015

An increase in the internal diameter of blood vessels, especially arterioles or capillaries, usually resulting in a decrease in blood pressure. (Gene Ontology, GO_0042311)

Link: http://amigo.geneontology.org/amigo/term/GO:0042311
Set type: biological process

Genes (22):
- APOE (apolipoprotein E)
- AGTR2 (angiotensin II receptor type 2)
- AGT (angiotensinogen)
- ATG5 (autophagy related 5)
- ITGA1 (integrin subunit alpha 1)
- EDNRB (endothelin receptor type B)
- KCNJ8 (potassium inwardly rectifying channel subfamily J member 8)
- ADRB3 (adrenoceptor beta 3)
- MKKS (MKKS centrosomal shuttling protein)
- ADRB1 (adrenoceptor beta 1)
- KNG1 (kininogen 1)
- CFTR (CF transmembrane conductance regulator)
- DRD1 (dopamine receptor D1)
- SOD2 (superoxide dismutase 2)
- P2RX4 (purinergic receptor P2X 4)
- BDKRB2 (bradykinin receptor B2)
- PLOD3 (procollagen-lysine,2-oxoglutarate 5-dioxygenase 3)
- ADRB2 (adrenoceptor beta 2)
- BBS2 (Bardet-Biedl syndrome 2)
- GCH1 (GTP cyclohydrolase 1)
- CALCA (calcitonin related polypeptide alpha)
- GPX1 (glutathione peroxidase 1)
